Organism: Mus musculus
Source: miEAA, GO Annotations indirect mature

microRNAs (14):
- mmu-miR-1927
- mmu-miR-1933-3p
- mmu-miR-1941-3p
- mmu-miR-1956
- mmu-miR-218-5p
- mmu-miR-24-3p
- mmu-miR-3103-3p
- mmu-miR-340-3p
- mmu-miR-340-5p
- mmu-miR-5135
- mmu-miR-590-3p
- mmu-miR-665-3p
- mmu-miR-7a-5p
- mmu-miR-7b-5p

microRNA set: TRAPPIII protein complex (GO:1990072)
